ceh-22 (Homeobox domain-containing protein;Homeobox protein ceh-22) (part 2 of 4)
Caenorhabditis elegans, TF2DNA, genes with a predicted binding site upstream

Predicted targets, continued:
F40G12.5, hzl-1, ubc-24, atg-16.2, ver-3, unc-14, dnj-1, ZK856.16, T06C12.14, pgp-6, C56C10.6, degl-1, scl-3, atgp-1, srbc-17, Y41D4B.6, srh-154, K06G5.3, mrpl-15, tol-1, F59C6.18, nssp-90, rpl-37.1, T21C12.8, cka-2,
H03E18.2, W01B6.5, D1086.9, W10G11.3, ergo-1, srz-70, Y39B6A.18, spe-10, phlp-2, ZK669.3, col-141, B0563.8, Y60A3A.16, npr-37, mtcu-1, W03C9.5, ugt-46, fbxb-55, Y38C1BA.1, K01A12.2, set-29, Y19D10B.4, srbc-32, ptr-11, C41G7.15,
C11E4.6, F40F12.3, fbxa-192, F12F6.1, C25F9.13, F49B2.3, ddr-1, thn-3, dod-17, aly-1, daf-36, arrd-7, cutl-20, hira-1, ndx-8, unc-62, maco-1, F57B7.2, his-55, clec-59, C09F5.1, T03F6.4, T10G3.1, B0041.5, orc-1,
pugs-9, col-88, iars-1, srw-75, krr-1, efl-1, T22D1.2, Y69A2AR.16, R155.3, Y65B4BL.6, col-133, fbxb-88, H25K10.4, trap-4, erp-44.3, idpb-3, nhr-258, nhr-61, D2007.3, srbc-27, Y54E10BL.1, ZC434.4, zipt-7.2, Y116A8C.44, T02H6.4,
C17G10.6, nonu-1, gpd-1, Y54G9A.9, emb-1, srsy-1, C04F12.6, Y41C4A.7, ugt-9, col-86, sre-55, glb-6, nhr-137, D2092.4, srbc-22, spn-4, srb-1, C03H5.5, srz-58, msi-1, lex-1, bath-37, cep-1, C17F4.11, R11G1.2,
pas-3, Y48E1C.4, F59B10.2, dsl-4, fbxa-79, C17E4.10, R12E2.13, kin-9, cyp-37A1, ndub-7, nas-23, clc-10, nhr-214, gcst-1, glrx-5, gid-8, C04G2.10, K08C9.1, F43G6.16, vab-2, trpl-5, cpb-3, srt-19, let-653, nhr-159,
set-11, C40H1.9, sqrd-1, srd-40, R166.2, Y105C5A.508, C35C5.8, C14A4.7, kcc-2, dnj-3, serp-1.1, akap-1, K07C5.13, srab-26, nhr-155, str-187, rad-54.B, unc-4, nhr-232, C33E10.5, F36H9.7, pepm-1, D2023.6, F28G4.2, srz-5,
F14D7.6, arrd-12, rpt-3, F40F12.9, F13A7.14, R10E12.2, Y71G10AR.1, 21ur-11728, fem-3, cut-5, E04F6.8, C06G1.1, T05H4.4, Y106G6A.4, syx-16, rad-51, ani-2, clec-115, abu-10, calu-2, cest-8, kin-20, egl-8, str-183, fax-1,
acbp-8, F08A8.5, etc-1, snu-13, flp-2, C09E7.6, nlp-59, mul-1, F21E9.6, T04A6.1, phkb-1, odc-1, Y73B6BL.14, Y75B8A.7, sas-4, tres-1, CC8.2, dsc-4, ZK218.7, T06E4.7, sel-12, evl-20, C44E12.1, Y9C9A.16, str-244,
ccz-1, pezo-1, F57H12.5, fbxa-10, Y58A7A.2, Y56A3A.2, cgt-1, F28H6.8, F32D8.8, B0379.7, F38B6.4, pycr-4, K04G11.3, sma-1, W07E6.5, F33G12.6, ttr-3, C06A12.8, K09A9.6, srh-173, T07A9.12, oac-44, his-10, C50H2.13, fip-7,
K08D10.10, lron-4, F17E5.2, pms-2, apd-3, nhr-183, sri-29, F37A8.5, acox-1.2, F46B6.9, msh-2, nsph-4.2, T10C6.10, C15H9.5, C23G10.2, srlf-9, C52B9.10, Y67A10A.2, irld-44, tbh-1, metl-2, vhl-1, srx-113, szy-5, nssp-52,
Y55B1AL.1, ssu-2, unc-75, poml-1, hrg-11.4, clec-123, pax-3, nspb-12, fbxc-14, nlp-9, lagr-1, C09G1.2, dnj-11, yju-2, srd-56, C29A12.6, atat-2, R09H10.6, C10C5.5, dmsr-11, R04A9.6, ugt-55, T12B5.14, C48B4.10, C45E5.1,
thn-5, srt-36, bus-17, agt-1, F59A7.8, ttr-34, C09G5.7, ceh-38, slfl-3, snt-1, ZK930.7, ZC317.6, F57B9.3, gmeb-2, mif-3, R160.5, Y57G7A.1, sek-6, F36H9.4, F08G2.7, W08G11.3, T21C9.6, mdt-9, F47C12.8, oac-43,
dbd-13, mans-2, F22B8.7, F11D11.6, C07B5.8, cap-1, ttr-47, fbxb-77, srm-4, gly-10, elo-5, B0034.7, T26G10.8, fbxa-19, gsto-1, piga-1, Y53F4B.14, spcs-3, gpx-6, T02H6.7, C53C7.3, K08D10.5, mtrf-1L, glam-4, abch-1,
C50B8.4, C03A7.12, K04C1.3, dhhc-4, R11D1.4, glb-8, phat-7, C35E7.6, timm-17B.1, srw-94, met-1, Y54G2A.20, sru-48, ZK354.2, F29C4.4, C24B5.4, F53B6.7, Y6D1A.1, K02A6.3, C51E3.9, ska-1, T20D4.9, C47A10.12, F38G1.3, F52G2.3,
Y57G11B.6, F58F9.6, M7.8, K07C11.8, bre-1, C14F11.7, ZK822.9, aps-1, F02H6.7, C33H5.1, nspg-3, gtnt-7, Y47D7A.13, thoc-2, cpt-6, Y32B12A.4, F49D11.11, trmt-10C.2, srj-6, F47B8.3, F44F1.6, srh-248, W03D8.11, ZK1240.6, W04A4.6,
gid-2, Y58A7A.5, M03F8.7, Y2H9A.4, hst-3.2, egl-45, str-260, F57B1.6, W02H5.8, fat-1, T21H3.1, bath-33, lgc-32, mtl-1, T14G11.1, B0035.15, F10D11.2, F28B12.1, C09G4.4, R03E9.2, dos-1, Y116A8C.10, srz-9, T15B7.14, Y37E11AL.9,
col-120, srz-43, dop-5, fbxa-159, ins-7, dhhc-12, pals-22, rabx-5, ZK1240.1, srh-303, C05B5.5, tmc-1, C08E3.15, srh-290, F30F8.10, nhr-15, osm-1, C29E4.14, F36H5.9, T02G6.11, pod-1, C54F6.15, F01G10.10, T11F9.21, dhp-1,
ZK39.10, ZK686.3, H41C03.1, drd-1, fbxa-143, best-21, Y32B12B.2, dgn-2, H42K12.3, B0244.11, M04D8.4, fis-2, C01B4.6, K10C3.5, H25K10.1, srh-210, Y11D7A.5, srx-21, C55B6.1, Y34B4A.4, exos-4.1, epac-1, best-25, rig-1, fbxa-153,
arl-3, ugt-22, C07D10.5, lys-1, srh-165, tipn-1, del-4, F47C12.12, C23H5.11, C38H2.2, Y6B3B.7, glam-5, viln-1, ztf-8, cah-5, flp-9, gpa-2, F52E1.5, rab-11.2, irld-24, spig-11, R03H10.6, C50B8.5, C52B11.4, gop-2,
bath-31, F54C8.1, gba-4, nhr-168, F42G10.1, sad-1, plpp-1.2, F42A6.2, clec-199, dnj-4, C34B2.3, popl-1, W09D6.5, T20B5.2, lec-7, W05H7.1, F21A3.3, F44A6.5, T04A6.3, Y60A3A.25, hsd-3, F44E5.3, pkn-1, eif-1.A, F42C5.4,
orc-5, K01A2.4, metl-1, F43C11.7, cth-1, Y37E11B.2, cgp-1, kel-8, T04F8.7, spe-44, elo-7, gst-35, nte-1, C16C8.9, T16G1.6, C15H9.9, epic-2, Y17G9B.11, eea-1, vab-10, skr-19, C02G6.3, ZC178.2, ppk-1, nhr-128,
nspg-1, apa-2, Y48E1B.3, pigq-1, K09C4.6, grl-1, srd-23, VC27A7L.1, C33D3.5, F46F5.14, C45G9.2, psf-3, ZC132.3, grl-30, T26G10.4, cec-3, ent-6, T11F8.4, H06H21.36, C18D1.2, atic-1, nol-56, mage-1, srt-23, Y71H2B.8,
clec-87, rme-2, Y113G7B.28, C43F9.5, F21D12.3, cal-4, pcm-1, Y105C5A.17, taf-6.1, srbc-29, ttc-7, pdha-1, cyp-33C2, fbxb-97, srj-5, F49F1.7, cec-6, myo-6, usp-46, F22B7.9, W07G4.7, B0205.5, pir-1, Y37H9A.5, irld-26,
C55A6.10, F10E7.11, F07F6.7, ptp-4A2, Y69E1A.5, znf-622, col-154, C54D10.5, clec-231, rpt-2, ifb-1, Y40B10B.1, srbc-1, spas-1, T24E12.12, C25E10.13, daf-5, F28F9.3, tsen-2, ets-8, T14G8.3, pax-1, nhr-30, gasr-8, K07E12.2,
cox-4, cfim-2, mab-20, spig-5, Y71F9AL.11, his-42, ZK177.1, C34E11.7, C33F10.1, C27F2.9, itsn-1, ptp-5.3, T26H5.9, hum-1, tmem-132, Y39F10C.2, F44F4.10, ZK632.2, Y47D7A.15, Y47H9A.1, lgc-39, kap-1, Y55B1BR.5, ZC239.3, F11D5.7,
C50F7.9, Y51H7C.13, Y48E1B.8, fmo-5, dlc-1, lgc-48, lsm-6, grd-1, C09F9.2, sre-3, F10G8.1, nspg-4, csnk-1, H31B20.2, C14C10.1, fbxb-81, K02E7.4, Y73B6BL.22, clec-93, stl-1, tebp-2, ZK1098.9, F33G12.7, str-204, twk-47,
dhs-29, unc-49, kin-34, bath-3, srb-8, F43C9.2, C32E12.1, Y37E11AL.1, his-53, mfsd-8.4, srx-128, cdc-73, lgg-1, srz-48, C25F9.10, mlcd-1, lact-6, Y106G6D.8, srw-31, Y46H3C.4, C46C11.4, K04D7.6, ced-13, nspg-14, nssp-29,
Y105C5A.9, Y48A5A.3, srsx-32, srz-94, F19H6.6, F15H10.8, K02F6.1, zipt-17, madf-6, C15B12.1, cutl-27, lin-44, best-15, C37H5.13, npp-1, K07H8.5, Y59A8B.26, pmp-3, F57B1.1, Y39F10A.3, srd-72, Y41E3.19, plc-3, W08F4.3, pcyt-2.1,
plc-2, ZK632.11, lurp-2, F56A8.4, str-134, clec-191, T20G5.8, C14F11.4, Y66D12A.8, Y113G7A.14, sars-1, lips-13, gly-1, W03C9.8, K07F5.15, ubc-16, acr-10, F21G4.3, F55G7.4, ZC416.2, C47F8.7, C48D1.1, srh-289, F56A11.5, prp-21,
C46E10.2, grl-8, C07C7.1, nhr-283, F28H7.2, F37C12.10, F09A5.3, srt-17, K09C6.2, W01G7.4, K08E7.8, kin-18, F58F9.11, D1086.10, srh-246, adr-1, prde-1, set-13, alh-13, nssp-81, C55C2.3, Y45G12C.3, srd-27, lips-17, K04F1.9,
srj-19, Y71G12A.4, scl-27, tyr-5, C17H12.10, nssp-53, pdf-2, F32E10.5, spl-3, pck-3, C54G4.4, R06F6.12, F33E2.7, E02H9.1, F26D11.2, noca-1, F15A8.1, srw-139, fdr-1, tsp-19, vps-34, gldc-1, srx-68, srh-71, glb-30,
C14A11.2, T26H8.4, eat-5, T05A1.5, let-92, zig-5, F47D12.7, rnh-1.1, mix-1, Y119C1B.3, JC8.16, let-355, Y26D4A.21, str-19, F52E10.4, fbxa-80, irld-3, madf-9, gck-3, rsd-6, deg-1, M01F1.8, mrps-34, Y13C8A.4, mek-1,
2L52.1, ugt-11, T01G5.7, ZK813.6, Y47G7B.2, srh-218, nssp-36, F53A9.1, T09F3.2, mlt-2, col-130, F41H10.5, tns-1, srh-131, erl-1, kin-21, T11G6.4, twk-25, tgt-2, wac-1.2, nspb-1, ZK899.3, jnk-1, clec-129, sre-1,
F15G9.2, ZK688.12, syp-1, F43C11.1, cyp-34A5, hecw-1, rnp-7, tsp-3, ZC132.2, C50E3.15, F21C3.6, Y75B8A.28, tbc-6, mrpl-47, F20B6.6, cnc-8, rsf-1, dbd-11, F55C7.2, nlp-36, B0513.6, gna-1, rbm-39, B0303.16, C33H5.16,
K08E5.6, F30A10.2, nhr-237, F57A8.10, F35B3.1, ZK757.10, str-149, T05A12.6, H01M10.1, fipr-27, gyf-1, nspd-4, acr-24, aex-5, hpo-18, lir-2, tsp-2, srz-15, C09B7.2, vsra-1, M163.6, F41C6.4, got-1.3, tap-1, F11C7.2,
Y38E10A.9, F53A9.8, dpy-20, pitr-5, Y73B6BL.270, Y37F4.7, nlp-56, Y57G11C.31, T05F1.13, nra-1, F17E9.4, Y17G9A.3, C18D11.9, K07F5.7, fbf-2, C54G4.9, srt-39, php-3, F49C5.11, osm-5, lrch-1, toca-1, ZC317.1, ador-1, str-174,
tsp-12, cul-5, srh-186, rbx-2, doxa-1, ttbk-2.2, AC8.11, F36A4.4, Y6G8.14, R04B5.7, ceeh-2, nlp-5, R02E12.5, abu-7, C46H11.2, Y49E10.30, Y105C5A.1273, C30H6.12, srh-209, inx-16, msrp-1, W02D9.8, F56A8.8, qui-1, sgcb-1,
Y18D10A.22, gpx-2, ZK185.4, F55A12.2, sma-9, gpa-3, F21H7.3, irld-41, hpo-33, F38B6.6, abu-2, ilys-3, ZC477.10, Y106G6D.6, ifa-3, ttr-1, Y4C6B.4, F13B9.2, R10E11.9, his-19, bbs-8, zip-8, fubl-2, C13C4.8, tyra-2,
hsp-16.1, fbxl-4, K11H12.3, ptr-9, snn-1, col-174, C06A1.7, his-28, F41C3.7, Y39F10A.2, tag-72, ssna-1, cdh-12, F58F6.5, bath-23, gfrp-1, R03H10.4, cyp-13A11, C38C3.3, T11B7.2, chil-16, phac-1, srz-100, F53H8.3, ctbp-1,
sin-3, gst-5, T01E8.1, F10C1.3, Y9D1A.2, Y51F10.3, nsph-4.1, elf-1, R10D12.15, his-62, F40E10.5, R144.13, clec-141, T21E8.4, clec-132, ard-1, dlst-1, F40E3.3, C02F12.9, K03A1.4, F13E9.11, F23D12.3, F32B5.3, idpp-1, Y54G2A.36,
C54F6.18, oac-56, K12C11.1, Y48G1C.8, Y55F3AM.5, eat-2, Y81G3A.4, fbxb-34, nfi-1, C38C3.7, eakr-3, rde-8, oxi-1, exo-1, immp-1, twk-39, C01G10.9, F23A7.8, K05F6.8, C03B1.3, F35C5.3, otpl-7, C50E3.2, T17A3.12, C56C10.11,
M04F3.5, T25D1.2, fau-1, F35G12.12, K09E3.7, npr-45, C44B12.9, F10G2.2, nlp-27, F54F2.7, F38B6.7, E04F6.4, F55H12.3, M163.9, pvf-1, sfrp-1, K02E10.5, srw-24, C08F1.11, mtpn-1, W09D10.5, ZC8.6, eakr-1, fbxa-161, Y37A1A.4,
mpz-3, eif-3.I, C50B6.7, C56G2.15, cut-6, fbxa-31, C09D4.2, vti-1, T08G5.3, twk-45, T22F7.3, clec-97, ugt-65, M6.4, str-86, R05C11.2, K01D12.9, pycr-1, dap-3, F28B1.9, gtnt-42, T08A9.13, Y47D3A.34, dog-1, C05B5.4,
rig-3, idpa-2, pik-1, C35E7.9, sra-27, Y51H4A.937, fbxa-86, C28C12.12, kgb-1, R05H11.2, C06G4.6, Y57G11C.20, C09B8.4, lsy-2, F56F11.4, npr-29, D1081.6, Y47H9C.8, T25D3.3, F43C11.11, F53H1.4, apb-3, sod-5, moa-2, irld-11,
F19D8.2, F49H6.15, timm-17B.2, F14H3.3, idpa-1, fubl-3, srt-1, lpr-1, F17C8.6, E02A10.5, C18E3.4, dbn-1, Y39A1A.2, cyp-13A5, tufm-1, lido-13, F18A1.1, T06E8.2, C10G8.8, hrpc-1, F46A9.1, rml-3, Y52B11B.1, srz-20, cst-1,
C25A1.15, H39E20.1, nspb-2, frm-7, C04F12.12, nspf-2, C34F6.1, snap-1, skr-12, T06G6.6, srx-34, ant-1.1, R10E4.7, ing-3, gst-4, abu-9, F57A8.1, spp-9, sra-34, mrp-7, tbx-2, str-101, rsp-6, rnt-1, F58E2.3,
T28A11.3, srg-2, nhr-38, T02E1.7, T05F1.15, set-21, etr-1, C24A11.6, sucg-1, F46F11.1, lgc-15, T22F7.1, R01H2.2, T02G6.3, lev-10, mrpl-41, fbxc-20, C10G11.1, inx-1, eak-3, R08D7.4, set-1, B0238.15, C01G6.2, ZK1290.13,
cpna-3, K08F4.12, pqn-92, F23D12.1, ccpp-6, nhr-99, chs-1, T12B5.15, ZC204.14, nsy-4, F28A10.2, K07E8.1, gpdh-3, chs-2, emb-30, nssp-45, nlp-119, asns-2, eif-2Bbeta, R148.7, str-129, flp-7, srrt-1, nol-10, sru-12,
C03H5.4, F26E4.2, E01G6.2, egli-1, ife-5, cyp-35C1, F01F1.2, C49A9.2, C04B4.5, Y57G11C.14, nas-12, D1014.4, trpp-11, T09D3.9, T24C2.3, gcy-5, clec-67, C30E1.3, ZK265.7, C35E7.5, sqst-4, C54E10.11, dpy-18, srlf-37, C18G1.9,
sek-4, F07B7.8, srh-23, srg-41, nssp-57, K02F3.12, T07H3.10, ifas-3, F41H10.9, F36D1.8, T06H11.5, fipr-25, srw-111, nhr-32, ZC376.8, nssp-38, F46C3.6, srw-101, glf-1, R07C12.1, txt-8, F08F3.1, VB0395L.1, F02D8.4, fbxb-1,
spp-20, dph-2, vha-2, ZK757.2, vms-1, F43G6.10, Y42G9A.3, Y45F10C.1, nphp-4, Y71G12B.25, K07H8.2, lpd-8, Y116A8C.43, srg-69, rom-3, nhr-176, C45B11.6, C07B5.2, ttr-19, nhr-98, ven-1, Y66D12A.16, K07A1.5, cyc-2.2, gur-5,
F53C3.5, gtnt-32, snu-23, eva-1, srg-10, dmd-3, srh-231, str-220, F27D9.3, pcp-4, srw-121, egas-2, wago-11, nhr-57, F59A7.5, T05A12.4, W09G12.8, E02C12.12, K12D12.5, Y23B4A.1, ttr-50, csp-2, tat-5, C37E2.2, gfat-1,
sir-2.1, his-26, dhs-2, ZK484.3, F26C11.3, mdh-2, srab-1, gtf-2H2C, ZC239.13, C25A1.1, col-36, C05E11.2, col-94, T01D3.3, W05H5.2, knl-2, C33A11.2, srb-9, Y54E5A.5, T19H12.3, col-169, zig-10, Y38C1BA.4, best-14, F26F4.2,
Y43D4A.2, sdz-19, nhr-28, T23D8.3, nstp-8, tgn-38, Y22D7AL.11, C06B3.1, Y105C5B.23, fntb-1, srz-76, Y73B3A.9, C47G2.8, Y46G5A.22, B0416.2, Y43E12A.3, R10E8.8, ges-1, unc-120, F09C11.1, bub-1, F28B1.3, F59F5.7, fbxb-53, C27D8.4,
ZK1321.1, srsx-9, srw-48, fbxa-98, rei-1, F28A10.9, sacy-1, ZK218.11, oac-10, K03A11.6, C42C1.6, ncbp-1, him-19, C18A3.7, syd-9, R09D1.13, Y17G7B.23, srz-67, K02F6.6, pbo-5, Y66A7A.4, srbc-64, nssp-3, sup-10, srap-1,
mdt-1.2, C05E4.7, R04A9.9, F49H12.7, mpz-4, dct-14, dpsm-1, bath-41, sas-1, K05C4.3, irld-34, clec-119, W09C2.8, K10C8.4, C26B9.5, ragc-1, rad-54.L, nxf-1, T04A6.5, fipr-2, T10G3.4, cpl-1, C17E4.11, ZK185.2, nac-3,
mod-5, cog-1, zip-6, mth-2, snb-7, C53B7.3, srw-60, T06G6.4, parg-2, ttbk-2.1, F28B3.10, srbc-43, nex-2, nhr-212, F23B2.7, fbxa-46, fbxb-116, F38B2.2, D2096.5, T09F5.10, srbc-77, Y45G5AM.3, ZC262.4, lron-1, C05C8.5,
F26D2.3, T23B12.5, T27A3.5, C34H4.1, ajm-1, str-1, ZC412.5, srh-190, rpb-3, tex-2, ric-8, pnk-1, gtnt-24, F46C3.2, ZK973.11, Y65B4BL.1, wah-1, C04E7.1, srab-4, folt-1, F44B9.9, his-46, sra-1, K05F6.12, tmed-12,
srt-5, oef-1, T09A5.4, F53B6.4, nipa-1, let-504, T01D1.3, srv-5, pbs-2, unc-52, F14H12.2, cct-7, sru-17, fbxb-45, sdz-33, C54C8.4, Y39H10A.4, lelo-3, sre-53, scyl-1, C33D9.8, F53F1.6, chil-12, R10F2.4, C13F10.7,
eef-1A.1, col-45, K04F10.1, cutl-18, K04C2.2, K10H10.10, aagr-1, syx-7, lmd-5, twk-22, srw-17, daf-9, C23G10.5, C07A9.13, F41E7.2, F18E3.11, scl-7, C47D12.5, Y54G2A.48, Y55F3AM.11, phf-31, C08F11.7, sra-21, selt-1.2, ces-1,
C40A11.3, fbxa-14, parn-1, Y51A2D.1, nssp-1, C50F2.2, nhr-271, chil-7, pccb-1, D1086.11, Y51H7C.15, T16H12.3, Y105C5A.1269, acc-4, txbp-3, ztf-13, rad-8, F47B8.14, math-1, dct-5, trx-5, nmy-3, C16A11.2, ZC239.16, pbs-7,
Y48G1BR.1, F45E1.5, nhr-1, Y106G6H.1, fbxb-57, acox-1.1, tbx-37, srbc-6, emb-4, sra-11, sft-4, grl-27, cyn-1, srbc-62, frpr-12, T19D12.3, ZC443.2, C14E2.6, mafr-1, Y39E4B.11, C55C3.2, C17E4.2, C24A8.6, acs-10, B0507.7,
mdt-21, acs-5, irld-47, ndg-4, F32D1.11, cysl-4, daf-4, asp-9, Y18H1A.11, par-1, msh-6, him-18, str-208, F36D3.1, T09B9.4, B0302.5, ttr-58, rga-1, T01H3.5, clec-213, B0285.3, qars-1, Y8A9A.2, F08A7.1, paml-1,
nhr-136, hmit-1.3, srsx-19, T04A8.8, F47B3.1, dpy-31, nhr-199, smrc-1, C06A5.2, obr-4, F21C3.7, C09F12.2, F21C10.10, pph-4.1, W02F12.8, ptp-3, slc-36.4, C49C8.2, dpf-5, F48E3.9, col-95, Y70G10A.3, ctg-2, C30E1.4, F53B3.5,
fbxb-91, C35A11.4, K04G2.7, xbx-4, frpr-13, F52D10.6, F39F10.4, D2005.3, hsp-16.49, cut-1, txdc-12.2, pugs-8, rod-1, C17A2.3, R07B7.6, Y32B12C.1, C47B2.2, T11F9.7, Y65B4BL.7, clec-256, C16C8.11, lin-5, F56H9.8, C34C6.10, tag-321,
wrk-1, ears-1, acs-24, mrpl-51, dpy-21, hpa-1, vha-13, spe-45, jmjd-3.2, nuo-5, Y57A10C.11, sri-70, T19B10.2, vep-1, T28C6.10, F15D3.4, Y19D10B.1, fbxc-50, clc-5, F10E9.12, Y47G6A.31, syp-6, mig-18, pcyt-2.2, F53F1.3,
syd-2, pap-2, srw-51, F22H10.6, Y61A9LA.7, F37F2.2, T10B5.8, T20D4.20, dbd-2, B0545.4, F01D5.7, H39E23.3, dcr-1, mpz-5, C06E8.5, nhr-119, srbc-9, clec-88, F32B4.5, sptl-1, tln-1, fmo-2, sru-24, irld-51, stdh-3,
K06H7.7, F09E10.5, msp-33, nhr-84, clec-142, mcm-3, cls-1, mdt-4, tag-307, mdt-17, C12D12.1, pgph-1, eat-3, alg-3, C46F11.4, col-62, slcf-2, cox-14, B0457.6, sri-7, nhr-185, ZK484.6, zmp-6, znf-706, spat-3,
W01C9.2, ZC53.4, acr-9, him-4, F28B4.4, acr-15, tppp-1, dnj-14, flp-6, srt-28, unc-30, T24D5.5, fib-1, srsy-2, C39B5.10, txdc-15, fipr-16, R07E5.5, unc-40, csp-3, R07B7.10, C27H5.2, dyci-1, lpd-2, glod-4,
tag-343, F27B3.5, Y19D2B.2, rtkn-1, adm-2, Y57G7A.8, his-61, srd-71, C06H5.6, M02F4.2, eif-3.K, M01G12.9, T13C5.3, C53D6.7, mys-1, F28H7.3, T20D4.16, dpy-8, clec-74, clc-23, F41D3.8, oac-35, F37D6.4, D2096.6, chdp-1,
ttr-36, C05G5.3, F13A2.1, nssp-91, srh-133, clec-36, aakg-3, iglr-2, srw-145, ttx-3, R02E4.3, str-141, E04F6.9, semo-1, aass-1, nssp-88, nuo-4, T13C5.7, B0286.1, sri-15, clec-265, rha-1, nsun-1, Y56A3A.30, pyp-1,
gakh-1, clec-229, F54D5.5, dyf-19, F10A3.16, F58E6.4, Y41C4A.22, ire-1, R53.8, zfp-2, F45D11.5, M01B2.8, arle-14, Y38E10A.14, T28C12.6, C01G10.14, F54B3.1, Y17G9B.4, Y55B1BL.1, T22C1.6, str-23, B0336.7, W03A5.1, oac-21, F56D6.6,
C03B1.2, F27D4.4, ric-3, Y26D4A.3, daf-31, AH9.1, gpa-12, nas-6, C14A6.8, C05D12.3, hrg-9, clec-32, F26E4.3, hrpu-2, mls-1, cdh-4, dhs-16, hpo-30, irld-53, C10A4.10, T02E9.6, nspd-7, scrm-7, F38A6.4, F27C1.4,
slc-17.9, F11C1.10, F33G12.3, srlf-10, F11C3.1, Y54F10BM.13, pkc-2, F26F2.3, ape-1, ins-17, F54D5.23, Y105E8A.1, spe-19, hlh-8, C01G5.4, nspb-11, mig-39, ZK662.2, nrd-1, D1022.9, K06H6.5, sra-39, F20D12.7, timp-1, cky-1,
dhs-11, pals-6, aqp-4, ugt-47, pef-1, mks-6, fbxa-220, F57A10.4, srh-216, F40C5.2, T23E1.3, Y48C3A.18, clec-254, tyms-1, T19C4.5, mct-6, H06A10.1, F16F9.3, him-1, ZK783.3, srh-255, emb-27, srt-33, oac-8, fbxa-21,
str-144, tbx-11, mksr-1, Y110A2AL.5, ncs-5, zfyv-19, fbxb-29, cpg-23, T13C5.6, pcdr-1, lhfp-4, attf-3, F39G3.3, srx-137, C24D10.2, K12B6.11, dao-5, acl-14, nhr-235, nfyc-1, sor-3, sri-25, Y47G6A.3, str-10, nssp-49,
srv-17, Y37F4.2, micu-3, dot-1.1, tig-3, srh-169, pfd-3, nhr-42, Y57A10A.1, sri-2, Y38C1AA.7, C35D6.3, flp-1, ztf-7, F33D11.10, ifp-1, F26F4.6, W06A7.2, nfyb-1, fbxb-64, clec-193, F44G4.7, F01E11.3, B0302.4, F59C6.3,
Y48G1BM.7, ttll-12, srz-25, cfim-1, ceh-79, srd-13, R07B7.2, C02F5.10, lig-4, rab-35, C47F8.3, F18A12.2, F54G2.2, chil-2, osm-10, cest-13, C18H9.5, C31H2.14, nhj-1, ola-1, F27C1.3, F43C11.6, math-46, xbx-9, mbk-2,
nape-2, drap-1, Y60A3A.21, nas-37, strd-1, nhr-246, C09F5.3, C01B10.11, asns-1, R05D3.3, M117.3, Y54H5A.2, tpp-2, cpr-3, elo-9, F11F1.8, gcy-31, T19D12.2, F36H1.12, T20F5.4, sri-19, srg-11, clec-108, lgc-16, srbc-79,
nssp-37, cut-4, gtnt-38, srh-296, glt-4, R05G9.1, cutl-28, D1054.18, R10H1.1, Y106G6E.4, srz-83, srx-2, F34D6.1, oig-8, zmp-5, clec-41, F13E9.13, C53B7.6, irld-49, nspe-2, nmat-1, F22G12.8, C56E6.4, glam-2, eri-12,
mig-13, paf-2, Y82E9BR.7, Y69A2AR.27, selt-1.1, sri-63, T26E3.6, R08D7.7, rabr-3, knl-3, T27E9.2, rskn-1, F08F8.7, K01A11.3, F38B7.2, Y39E4B.13, wshc-5, Y111B2A.2, ZK84.5, K09D9.9, pig-1, cyp-37B1, F35C11.5, nhr-149, clec-60,
F26F2.1, srlf-15, gtnt-12, F42A9.7, cutl-23, cest-9.1, D2030.11, orc-4, E03H12.5, acs-13, abu-5, cec-5, sru-9, B0250.18, itm-2, R144.3, txt-12, T24B8.3, C28D4.7, ins-6, F10C1.9, F07C6.6, M04G7.1, vps-13D, F46F5.4,
T20D4.3, enu-3.4, viro-2, F53C11.4, pqn-63, C43H6.6, F08G5.3, W03G9.9, btb-14, tiar-1, R02F2.4, sre-34, T15D6.5, srx-4, C32H11.11, T10E9.2, grdn-1, F35C11.3, C08A9.3, F46C8.3, str-255, F26F12.4, rsa-1, tre-1, Y38H8A.2,
gtnt-33, F17C8.9, F16C3.4, pdi-2, clec-2, lipl-3, E02C12.10, srz-63, mask-1, npr-31, B0303.4, C48E7.7, gls-1, Y39F10C.3, ZK697.1, gtnt-15, K03A11.5, C01F1.5, fbxa-81, H10E21.4, ZC513.1, gda-1, F46G11.2, E04F6.6, F32H2.6,
ect-2, mdt-31, mev-1, ZK688.11, F46H5.3, Y73F8A.20, R02D5.1, his-16, H43I07.1, C16E9.2, srh-184, str-162, mpst-5, R11E3.1, kin-35, T28A11.22, C53D6.8, pqm-1, alh-1, sur-5, mex-1, clec-85, cpz-1, Y57G11C.46, cka-1,
T26C5.4, C56E6.2, apt-9, H31G24.3, C06C3.12, srh-28, chil-25, F55A11.4, T10B5.7, srh-95, oac-45, sec-31, F45H10.5, R04F11.5, bus-10, T28A8.4, aptf-4, arch-1, clec-194, T28A11.13, F19C6.2, ZC395.5, dpf-4, ZK550.6, T02H6.11,
sol-1, F14B6.3, K07G6.1, F28F8.7, C05C10.7, agef-1, ZK892.6, Y67D8C.9, str-163, acs-18, sqt-2, srh-5, F19G12.9, F11E6.4, Y75B8A.37, Y38C1AB.3, T07C4.3, srh-82, unc-105, M110.9, nkb-1, mrps-15, F14D2.14, C41G7.8, btbd-10,
C53D5.1, tag-290, tom-1, C48E7.1, W09C2.9, cyp-44A1, F09E10.7, T04A11.5, M57.3, eya-1, aqp-5, srdf-3, metl-6, srt-14, F16A11.1, tyr-2, Y12A6A.1, gst-10, mlt-8, acs-3, nhr-63, mnk-1, ZK563.2, srv-24, nssp-85,
F25E5.5, memi-3, srz-44, C44B12.3, clec-210, Y57A10A.4, aat-7, coh-4, C10C6.13, trpp-9, H04M03.11, R08A2.1, his-70, C08E3.13, vamp-8, tag-296, svh-1, R03G8.6, pha-2, npr-30, fipr-8, tmed-4, col-38, Y110A2AR.1, srgp-1,
sre-39, pigx-1, B0024.11, Y27F2A.11, vab-15, pmp-2, C18H9.1, msp-50, nlp-70, F38C2.7, srw-115, F18E9.8, sqd-1, F31A9.2, Y71H2AM.1, R07B1.11, srlf-6, clec-196, wht-7, W06B4.1, gei-1, ZK616.61, sel-7, nhr-190, nhr-56,
Y51B9A.6, dnc-4, F57G4.1, txt-11, irg-4, F36A2.2, R10E4.11, col-34, mrpl-48, hacd-1, dif-1, Y62H9A.1, spe-58, cht-6, bcmo-2, sru-28, F54D1.1, nhr-251, W10G6.1, sec-3, F56H6.4, mett-10, pdcd-2, Y43F8B.18, B0228.1,
F29G9.1, sgk-1, M04B2.7, Y71H2AM.6, ceh-12, clec-234, ZC190.9, spe-41, AC3.5, F54D12.9, F23A7.1, bbs-5, F17C11.1, miga-1, C49A9.3, fbxb-62, mrpl-28, sam-4, Y51B9A.7, F27D9.12, F33E2.5, aprt-1, srg-26, C35A5.10, srlf-36,
fbxc-32, F36A2.7, rbd-1, F38A1.13, srx-117, crim-1, gskl-2, EEED8.4, R13H4.7, F31F7.1, F21A9.1, Y110A2AL.10, abhd-3.2, nlp-23, mes-4, clec-79, lgc-21, str-257, T11F9.14, nlp-6, srz-38, W04E12.9, trpl-2, C45B11.5, bcat-1,
R10E11.6, K06H7.8, D1069.3, ser-7, F49F1.10, srh-76, dnj-29, F13H8.1, Y57G11C.18, prel-3, srh-237, eif-3.C, ZC443.1, W09B7.1, hot-7, K03C7.3, cest-5.1, srt-69, T03F1.12, F35E8.6, Y23H5B.2, Y60A3A.8, D2005.7, acly-1, C16C8.18,
C45B11.2, F49E12.7, mthf-1, gmpr-1, F16B12.4, clec-241, nipi-4, sucl-2, F14D2.7, Y49F6C.2, clh-5, nlp-40, F36H1.3, T25B6.5, col-48, tmed-3, C05C8.1, Y23H5A.2, col-13, F10E7.3, nlp-61, fbxa-75, abu-1, gsox-1, Y34F4.3,
rga-5, fbxb-95, sre-22, R09D1.14, W06F12.3, Y75B8A.19, C29G2.1, ubc-12, ctns-1, jip-1, C26F1.1, mrps-16, msp-32, cyp-13A1, srh-69, srt-26, F58F6.6, sdz-13, H06H21.8, fdgt-2, str-89, srg-33, slc-30A9, sec-24.2, Y59E1B.1,
fbxc-42, cyp-31A3, math-15, T08G11.2, fbxb-16, lec-12, T23E7.2, nep-5, nhr-103, F27E5.9, mam-5, rbr-2, ubxn-5, C04A11.2, fbxc-37, ZC239.22, B0403.6, str-38, nol-53, T06G6.3, fbxb-82, F52C6.2, srt-52, clip-1, cutl-5
